# Ganglioside GD3 (d18:0/24:0)

Organism: Homo sapiens
Source: Harmonizome dataset HMDB Metabolites of Enzymes
Set type: metabolite
Association: protein-metabolite associations by manual literature curation
Measurement: association by literature curation

Genes (39):
B3GALT5, B3GNT5, CD1A, CD1B, CD1C, CD1D, CD1E, CPTP, GBA2, GBGT1, GLTP, GLTPD2, GM2A, GPAA1, LBP, NPC2, PIGA, PIGB, PIGC, PIGF, PIGG, PIGH, PIGK, PIGL, PIGM,
PIGN, PIGO, PIGP, PIGQ, PIGS, PIGT, PIGU, PIGV, PIGW, PIGX, PIGY, PIGZ, PLEKHA8, PLEKHA8P1

Link: http://www.hmdb.ca/metabolites/HMDB11866
